MOGGCCM CENTRAL NERVOUS SYSTEM
Homo sapiens, Enrichr library Cancer Cell Line Encyclopedia

Set type: genes highly expressed in a cancer cell line relative to other lines
Resource: https://portals.broadinstitute.org/ccle/home

Genes (112):
ACTC1 ADAM12 ADCY2 ADCYAP1 BAALC BCL3 BEAN1 BEGAIN BGN BMERB1 BRINP1 C3orf80 C5orf46 CA3 CCDC140 CDH4 CFAP58 CHI3L1 CNIH3 CNN1 COL6A1 COL8A2 CSF1 CSMD2 DAB1
DCLK1 DENND2A DIRC3 DNAJB5 DNM3 EDIL3 ELFN1 EPB41L4A-DT FAM194C FIBCD1 FNDC1 FOXG1 FRMPD3 GABRA3 GATD1-DT GRIA3 HOXA2 HS6ST3 HSPB3 IER5L INAFM1 INSYN1 ITGA11 KCND2 KCNE4
LBP LHX8 LIMK1 LINC01551 LINGO2 LMO3 LOC100505894 LOC100505963 LOC100506421 LOC100506484 LOC100506834 LOC100507226 LOC100507257 LOC100507466 LOC283547 LOC285943 LOC729173 LPAR4 MDFI MDGA1 MEG3 MIR9-2HG MIR99AHG NDP NFASC
NFIX NTNG1 NXPH2 OPCML PCBP3 PCDH8 PCDHB17P PCDHB6 PCDHB7 PCDHGC3 PDGFD PLN PLPP1 PLXNA4 PODNL1 POT1 POU3F2 PRR16 PRUNE2 PTGFR RPRM RTL3 SCARA3 SCN1B SFRP2
SNORD114-3 SORCS3 SPATA9 SSC5D SYNDIG1 THY1 TLL1 TSHZ2 TSPAN18 XK ZNF385D ZNF563
